Organism: Mus musculus
Source: PathWhiz, Enrichment Map gene sets
Note: members projected from human orthologs

Genes (20):
Col1a1 F10 F11 F12 F13a1 F13b F2 F3 F5 F7 F8 F9 Fga Fgb Fgg Ggcx Klkb1 Plat Plg Vkorc1

Pathway: Acenocoumarol Action Pathway
Identifier: PW000312
